Hemorrhage
Homo sapiens, miEAA, miRWalk Diseases mature

microRNAs (6):
hsa-miR-126-3p, hsa-miR-144-3p, hsa-miR-29a-3p, hsa-miR-29b-3p, hsa-miR-29c-3p, hsa-miR-409-3p
